Organism: Mus musculus (genes given as human orthologs)
Source: Harmonizome dataset Allen Brain Atlas Adult Mouse Brain Tissue Gene Expression Profiles
Set type: tissue
Association: gene-tissue associations by differential expression of gene across tissues
Measurement: gene expression by in situ hybridization

High expression (413):
PLD1, FAM227B, SPAM1, CAPN13, DNAH10, LPCAT4, PPIL1, ACYP1, ZNF175, ALDOA, SMYD5, NAF1, PRND, NPNT, OSBPL1A, NLRP3, ZBTB42, ADNP2, MST1R, LYRM1, LOC100129924, C1R, CHN1, RNF186, FHIP1B,
PPP2R2C, SI, LAMC2, OPN1LW, SLC28A1, RFX2, PFKP, SLITRK1, PI15, CYP2C8, ZNF260, RAB6B, GML, SPATA31F1, DKK3, CREBBP, TMEM151A, POFUT4, NUDT17, TMEM200A, ACY3, TRIM32, OBP2B, POLI, H2BW2,
MTERF2, CCDC175, SCAMP5, CLCN2, PI4KA, PRAP1, VTI1A, ADAM2, NAT2, GALNT9, MAP3K9, ROCK2, BORCS6, NDUFAF4, VPS4A, ST6GALNAC2, TM9SF1, CARS1, ACOT9, KBTBD4, TRIT1, STRN4, SLC61A1, LDB2, CC2D1B,
POLR2H, CHRNG, FAM76A, BSN, ST6GALNAC3, IGSF9B, GZF1, INTS12, STRBP, PSMC3IP, KRT80, DTWD2, RAB11FIP4, TAS2R13, CRBN, PIM3, S100A4, CNNM1, ZYG11A, OR2C1, NCF4, SHBG, TSPAN7, SCN1B, C17orf75,
BET1L, CDIPT, VPS13A, RANBP9, SLC38A5, PAPOLB, CLK3, SACK1F, ZNF566, LACTB2, KCNN4, TRPA1, ODAM, NAT8, CHD5, KBTBD12, C20orf173, PTPN23, PDLIM1, ELP5, TBC1D30, PSD3, FAM117B, SATB1, FAM167B,
LOC102723903, CCDC89, SLC27A5, TCHHL1, GNRHR, TRIAP1, ANGPT4, CLSTN3, HIVEP1, SMPDL3B, ZNF382, SYP, MLLT3, PTPRS, RBPMS, FBXW7, TMEM62, ANTXR1, CDH11, GADD45B, CLEC5A, HKDC1, DSG3, ASAP1, GATD1,
ATP9B, MED14, CAMP, NOC4L, DDX56, PPP1R27, RANBP6, IGFBP4, ZP2, ABO, CORT, CD34, BABAM2, SPATA2, PGAM5, SLC60A1, SLC6A17, FGF8, TRIM38, SLC10A1, POLL, NDST3, TMEM217, SHISA5, IER5,
DEPDC1, ZSWIM4, ABCB6, CREG2, YBX3, ROS1, SLC16A7, ANG, SAP30BP, SULF2, CD2AP, RPTN, DSCC1, HERC4, SERTAD3, PGM2L1, DDIAS, GIPC2, FANCI, ING2, CTNNA2, GPI, NUDT19, STEEP1, DIRAS2,
DCPS, PDE1A, FBXL14, ESF1, CHMP4C, CD3G, LEFTY2, TBR1, PSMG2, CDPF1, TEX30, PCDHA13, CDCA3, C11orf68, SNX25, BHLHE40, SDK2, TAF2, LDHC, SPRED3, PIK3R2, CFAP90, JCAD, RNF126, FLRT1,
GATAD2B, NLN, WIPF2, RAB39B, PPID, LDHA, LSM11, CYP4F2, ACVR1B, BRI3, POLG, GLT8D2, TCF23, GNL2, POPDC2, FADD, ZNF354C, CAD, GMEB2, NHEJ1, OR4B1, VIPR1, UNC13A, MYORG, PAX2,
SSTR4, WASF1, HVCN1, SHARPIN, NEUROG1, MAFF, ENTREP2, NEMP1, KCNQ5, MYO1E, SMTNL1, CPNE8, TMC2, AQP2, FOSB, FAAP24, SEPTIN1, SOX17, SNX2, ZSCAN30, PPP1R3F, CDS1, JADE2, ARC, LOC101928761,
BSDC1, FYB2, PPP3R1, TBC1D24, PKN1, HELT, ZNF606, IRF2, BPIFB2, NHERF4, KCTD17, PAK4, HACL2, ZNF334, DUSP3, RHOC, RCN3, ZNF365, GLMN, CCDC122, NRN1, MRPL48, LRATD2, MTARC2, CDKL3,
BTBD8, GRK6, NUDT16L1, SYT8, GAL3ST2, CD7, CDC25B, SV2B, UQCC4, ATP6V0E2, COQ9, SRPK2, PPP1R14D, MSRB3, RPE65, MINPP1, UBTD2, LIPG, YEATS4, MRPS17, GNL3, SCHIP1, NLGN1, PKNOX2, HMGCR,
SUN1, SS18L2, RNF141, SGTB, FAM151B, DHPS, TMEM256, SOCS3, KAT14, RMDN1, DLG5, FGF9, NSD3, BCL2L14, TNFRSF11A, RAB33A, FAF2, TEX38, PIN1, PACSIN1, CELA2A, MECP2, OXCT1, THRB, SPATA33,
ETV5, SEC11A, VPS4B, MIB2, ZFP37, RB1, DCTN6, TMED9, KIF2C, ALX4, DACH2, FMO3, PCDHGA6, PIGC, BLZF1, SH2B2, RAI1, INSM2, HECW2, SLC39A8, DHH, CACNB4, SLC30A8, DCLK1, INSL6,
FGF6, SEPTIN9, CCN1, NLRP2, DKKL1, DNAJC28, PMS2, RHOBTB2, KIAA1549L, TOX, FEM1B, RPS27A, SLC39A10, PACSIN3, CHRM3, STARD7, SNW1, EIF4E, HAS2, ANXA7, KLHDC3, USPL1, TMEM132A, PDZRN3, ADIPOR1,
TRIM31, MLYCD, IKZF2, LINGO1, ARMCX3, NTM, RP1L1, SCN2A, DMRT2, HENMT1, TMEM132D, MTA2, MMP1

Low expression (443):
CLN3 DSCAM PANX3 RAD9B LOC730159 TAS2R4 OR4C45 TMEM176A FAM90A1 OR4C3 TMEM207 MYOZ1 ERCC8 SDC2 AIF1L SDR9C7 TMPRSS6 AIF1 ABCG2 ALDH16A1 CCDC78 STEAP4 ATP2C2 CIDEB LRCH1
GPN3 RNF138 IRGM NOD2 CDH17 MARVELD2 TTC12 DLK1 SPAG1 GHDC FBXO17 BCL2L10 FASLG MCOLN3 CATSPERB ODAD2 ZNF618 PKP3 PRELP HIF3A SLC6A13 RPS13 CNTD1 MAOB MCEMP1
UNC13D HECA NUBPL COLEC12 POU4F3 SLC12A1 OSGIN1 MUC20 TMC6 GNA14 ZFAND5 TRIML1 CPSF4L TNK1 AXL FGB AKAP14 CNOT6 GPR82 USB1 ZNF502 SERPINA3 DTNA TM7SF2 ASCC3
NPHS2 NUP37 KARS1 LOC100507656 CD177 ADGRF2P CHAD KCNK13 ITIH5 DMC1 CYSRT1 BCAT2 CLPTM1 CUL7 CDH16 CRYBG3 APOC2 SDCBP2 ZNF202 PAG1 LAMA1 ATAD2B MYBBP1A TEX12 GCKR
MBD5 EPX CD96 TMEM225 METAP1D MMS22L MBOAT1 IRF1 TRIB3 ARID1A SRPRA CARD9 UGT1A3 CANT1 FAAP100 SLC39A12 DBI DPY19L4 TAS2R42 CCDC169-SOHLH2 TMEM101 RHOD FCER1G FIMP1 HADH
ADAM32 CLDN5 RNF213 ARHGAP24 MRPS5 SF3A1 PLCH1 ZBBX EFCC1 NELFE ZNF518A RNPC3 SCGB3A2 ACE BNC2 PFDN2 YTHDF3 DLX3 SHC4 LILRB4 ARMH4 EGFL6 VPREB3 ZNF780A ZNF598
PTRHD1 ACADSB LGALS9B STAB1 CD19 PNMA3 STK33 CLHC1 BTNL2 TERB2 ARHGAP6 AIMP2 POU4F1 PHKB LYZL1 ABCD4 TMEM209 ZCCHC8 SEPTIN14 KRT8 PDE6D TSPAN4 KATNA1 TBC1D4 ANKFN1
FBRS GRIN2D SLC13A1 TRAF3IP3 DHRS7 CAV1 VEGFD KIFC1 APOE PARVA MAGEL2 TGFB2 ID4 TFB1M FAIM TMX1 AQP7 DHX34 DMBX1 HDC LIG1 DDC HEPHL1 EPGN DNASE2
ENOX2 TRIM42 RNF151 AMBP MORC4 MEIG1 SIGLEC1 CRB1 CACNG5 SLC22A12 SARNP SLC6A14 WNT4 IL1A BHLHA15 PAPOLA CACHD1 FAM217A LEP CDX2 CA3 MAB21L2 VIT E2F6 FZR1
FKBP14 DGKA LGALS8 NGDN INHBC FHAD1 RNF135 TMEM171 CST3 CPSF3 MMP9 MIP SLC16A4 TNNT2 DACH1 CREB3L3 ACSS3 CMTM8 CYSLTR1 FCGRT HAUS8 PDZK1 EFNA4 BNC1 GAL
ANGPT1 SLC6A4 TMEM234 C3orf38 EMILIN2 BCAR1 MAML3 LRP2 UTP6 NHERF2 TANC1 DYTN FOXI1 MNS1 HYAL3 DYRK1A CCRL2 NAT1 LCP1 IPO13 CCL19 SLC5A11 PROX2 MGARP SNX5
ZBTB20 FBXL4 TMEM53 NCOA4 PTDSS2 PEG10 RRAD PTTG1IP CP PEAR1 ABCA9 PLPP5 LRRC8E POLR3E CLPSL2 SLC44A4 TUBGCP4 GPRC5A CHRNA7 NAGA TEKT3 AQP4 CPA6 CA1 RBM15B
LRRC1 AGBL3 BTLA ZIC2 LAMB2 COL5A2 CTDSP1 NECAB2 MMP28 CFAP206 ENTPD2 TMPRSS12 PDSS2 COX6B2 FMO5 MRPL57 SLC25A24 SMIM3 FGL2 FGF2 NOTCH3 TMEM205 PDGFRL EPHX1 BIRC3
IFT52 SLC18A1 ENPP1 CYP7A1 ADRB2 GRXCR2 MEGF11 COPA SCYL1 VAT1 SPARC PBLD MMUT IGFBP2 FHL1 GLMP IL13RA1 BAZ2B MKRN1 P2RX3 SLC22A8 CAPZA3 GLIS2 PATZ1 SLC26A6
NID1 WFDC2 CAPNS1 CALB2 ALDH9A1 CPN1 PTGR2 GJA8 GFAP XPA DCDC2 CELA1 GEN1 LRP5 PCSK6 HOXA4 TCN2 METTL21A SHD DPEP1 CEP192 TFAP2E LMO2 RSRC1 CRTAP
TMEM160 PCBP3 TRABD EXOSC3 ZNF654 CMTM7 CFAP298 EFHD1 SLC35E4 RRM1 CDA PFN4 SLC4A4 FN1 METTL18 TMEM247 CFD ELOC SFRP2 IFNE EGFL8 DIS3L CCT2 VWA1 NSUN5
CST5 SPP1 FAM120B NUP43 NKAIN2 SLAIN1 SLC16A10 GPC4 TMEM35A CEP162 TTC29 MAP4K1 TSPAN8 MPZL2 CDC37 CEP68 IDNK STRA6 FXR1 SLC7A6OS QKI TCTA RPP40 ASF1B ADCY5
MYLK GPR35 PLTP HAS1 SLC6A16 HS1BP3 HLA-DQA1 SLCO1A2 CCDC181 CYP26A1 ALDOC DIPK1C SPRY1 CDC34 LILRB3 ZHX1 ERAP1 RUFY4

Set: Retrosplenial area, dorsal part, layer 6a
